# epoxygenase P450 pathway

Organism: Gallus gallus
Source: Gene Ontology annotations
Aspect: biological process
Evidence codes: IBA biological aspect of ancestor

The chemical reactions and pathways by which arachidonic acid is converted to other compounds including epoxyeicosatrienoic acids and dihydroxyeicosatrienoic acids.

Genes annotated directly: involved in, IBA (4):
CYP2C23b, CYP2C18L, CYP2C18, CYP2C23a

Identifier: GO:0019373
Parent terms: is a arachidonate metabolic process
